# SRSF3 (serine and arginine rich splicing factor 3)

Organism: Homo sapiens
Source: TransmiR v3, ChIP-seq

Level 1: binding at a predicted promoter (8):
- hsa-mir-10396a
- hsa-mir-10401
- hsa-mir-3620
- hsa-mir-3648-1
- hsa-mir-3648-2
- hsa-mir-6724-1
- hsa-mir-6728
- hsa-mir-7111

Level 2: binding at a promoter supported by high-throughput data (4):
- hsa-mir-30c-1
- hsa-mir-30e
- hsa-mir-4485
- hsa-mir-4751
